Disease: hyperphosphatasia with impaired intellectual development syndrome 3
Species: Drosophila melanogaster
Database: Alliance of Genome Resources disease annotations
Description: A hyperphosphatasia with impaired intellectual development syndrome that has material basis in homozygous or compound heterozygous mutation in the PGAP2 gene on chromosome 11p15.
Identifier: DOID:0070435
Synonyms: GLYCOSYLPHOSPHATIDYLINOSITOL BIOSYNTHESIS DEFECT 8; GPIBD8; HPMRS3; HYPERPHOSPHATASIA WITH INTELLECTUAL DISABILITY SYNDROME 3; Hyperphosphatasia with Mental Retardation Syndrome 3; MENTAL RETARDATION, AUTOSOMAL RECESSIVE 17
Parent terms: is a hyperphosphatasia with impaired intellectual development syndrome
Evidence codes: IEA electronic annotation

Associated genes (2):
- CG7990 (uncharacterized protein): implicated via orthology, IEA based on PGAP2 (Hsa)
- PGAP2 (Post-GPI attachment to proteins 2): implicated via orthology, IEA based on PGAP2 (Hsa)
